Set: COLO678
Species: Homo sapiens
Database: Harmonizome dataset CCLE Cell Line Gene Expression Profiles
Set type: cell line
Association: gene-cell line associations by differential expression of gene across cell lines
Measurement: gene expression by microarray

High expression (406):
CAPN6, SUCO, TAB3, SIGLEC6, RASL10B, ZNF641, PPM1H, PRDX6, SCYL3, AGGF1, PLXDC2, ROR1, NET1, ZNF488, TNFRSF19, LGR6, SP6, IQGAP2, NF1, ARMC12, MSH3, PEX12, SGPL1, LAMP1, LOC100506431,
TENT2, DLG1, SYNRG, LASP1, FAM169A, C2CD2L, SEMA5A, UPK3A, ENTREP2, OR5P2, NEDD9, TM7SF3, CYP1A2, IGFL2, SUPT20H, XPC, GLCE, ANKRD49, PLXNB1, RAB11FIP4, CST5, USP6NL, ZSCAN4, MYO15A, SPG21,
CCDC186, FRMD4B, RAB11A, MLLT6, SPATA18, PLCB1, BCLAF3, TNFRSF10C, GOSR1, ATP6AP1L, ARHGEF12, RPRD1B, ARHGAP23, CYP1A1, NUP210L, USP27X, RALGAPB, ZMAT3, SLC24A1, WIPF2, SNCG, SNX19, SUZ12, NFRKB, AMOT,
UPK2, BARX2, TAF1, ZNF33A, POGK, MIR205, CLIC5, KLHL42, KBTBD7, ZNRF3, DLG5, ARHGEF11, NHLRC3, NYNRIN, WBP1L, ZNF630, DGCR8, SMARCE1, CCDC191, GPSM2, KRT71, RYK, CDC42BPA, BCAR1, PADI1,
CUL5, ARAP1, PABIR2, OBSL1, TAS2R50, RAPH1, FAM217B, RAB5B, HPGD, PTPRU, PRAC1, MIR205HG, FGD3, RBM4B, PAGE4, CASQ1, SPPL3, TNKS2, SEPTIN8, OTUB1, FOXJ2, TMEM139, RAD51D, RAB25, SLC4A3,
EI24, OR5P3, CSTL1, ARIH1, ANKRA2, SERINC5, KIAA1217, LYPD6B, RBM39, ZNF311, ZNF202, RNF141, ZNF337, NLRX1, NANOS1, MMRN2, XKRX, TEAD3, EDN3, XIAP, RNF111, ME3, EXOC7, LOC90246, SLC7A6,
CYP2J2, SHROOM1, EFNA4, ZFP36L1, CAPN1, BLOC1S2, RUFY2, TIRAP, N4BP2L2, CETN2, VPS39, MSX2, PRKX, MSL1, PLEKHM1, FUCA1, PIP4K2B, PHF6, CHMP4B, ST14, FBXW4, PTCHD4, APLP2, POLK, KCNJ5-AS1,
TIGAR, ATP1A4, NUFIP2, ARHGAP12, GANAB, METTL13, GRIPAP1, LOXL4, ADAM10, NADSYN1, TM9SF3, MYL11, ATAT1, NUMA1, IFT70A, RRM2B, NFAT5, CREBZF, RBM4, ZDHHC20, ZNF862, VGLL1, SSH3, RHOT1, GGT6,
VPS13C, GBF1, PROSER2, FBXL3, DDB2, BICDL2, MYO1D, DLG3, ROCK2, TCHH, ACADL, ABCA12, DCUN1D3, CDH1, SUDS3, MSANTD2, RNPEP, TRMT2B, TNFSF15, CEMIP2, ELOVL3, TSR2, CENATAC, FLNB, RHEB,
PITX2, CASC3, CAMK2G, JHY, ZNF41, VANGL2, ARMC7, ADCY6, MEGF6, TLE2, DHRS11, C1orf105, L1CAM, SLC44A5, ZMYM2, WDR5B, ZNF19, OXGR1, FSIP1, CNDP1, GATA2, GGNBP2, PPDPF, GRAMD2A, MCF2L,
EPHA2, CLK2, KLHDC9, PIK3C2B, SNORA25, ZFYVE16, LOC100652768, CTDSPL, YAP1, CACNB3, ZNF783, ZFHX3, GJA5, CSNK1D, PIDD1, ETV3, IGDCC3, TRPM7, TNS4, UBE3B, TMOD4, WHAMM, ANXA9, CTTNBP2NL, BTBD1,
D2HGDH, MIPEP, EPB41L1, CEP250, PCTP, NDUFB4, AKAP11, PPP1R3D, MBD6, POU2F3, SLC9A8, SOCS7, RGSL1, TSTD1, TCF7L2, H19, HOXA11-AS, RORA, PRSS23, LY6D, PCP4, SNHG28, NCSTN, ALG9, HOTTIP,
GID8, USP30, FBXL20, FNBP1L, ATXN1, KANK3, BEAN1, ARCN1, PRAG1, APCDD1, LAMTOR2, RBAK, CACFD1, DHX35, GOLGB1, BCL9L, RNF10, PRP4K, ZNF767P, ZXDA, IVNS1ABP, OCRL, NOL4L, PRR9, ZNF552,
LNX2, PGAP3, GPR83, DPP3, LIG3, FAN1, ASH1L, ZNF680, MON2, MSLN, ZNF214, RAB1B, MDM2, ANAPC16, PRPF40B, B4GALT1, NCOA6, NDFIP2, DGCR2, CHKA, VPS52, ILDR2, CREG2, EFCAB14, PPP6R3,
SRGAP3, PRAC2, THSD4, CCNL2, TMEM167A, C6orf132, LOC100129550, PARP16, ARRB1, CWC25, CCDC160, LOC440434, DAZAP2, RTF1, PDE4D, OGA, PJA1, ZNF280D, SNHG11, DDX52, STAU1, LRP2, ACOX1, DIRAS3, LY6G6C,
CD276, S100A14, PIWIL4, PELI3, LARP4B, HADH, GRB7, BTBD9, SELP, ZNF362, ZRANB1, KRT80, ENTPD4, ANKMY1, ARHGEF5, GDPD5, RRAGB, PARP6, ZNF79, PCGF2, IFT88, CEL, TAF4, EIF4EBP2, RETREG3,
PLEKHS1, TNNC1, SLC2A3, ADCY5, PYGO2, CST7

Low expression (335):
TMEM260, SUCLG1, MRPL42, RPF2, COPS4, FIBP, SF3B5, C11orf68, CCDC59, MRPL21, SLC25A3, MIER3, NCOA7, MGRN1, STK32A, TMED3, NDUFA12, SOCS5, MRPL1, RTCB, METAP2, PWP1, NUDT16L1, PDHX, UBE2V2,
CCDC86, EIF3J, MUS81, LTA4H, SDHAF2, DRAP1, TXNRD1, NUP37, TMEM242, HTR2B, FUT7, CCK, PDCD2, CLEC4C, EIF5A, PITPNB, SETD9, RXYLT1, NDUFAF4, TMX2, RLIG1, DRG1, YWHAH, TBCEL, FKBP2,
THOC5, SOD2, ZNF254, TMEM138, PGRMC2, NBN, ACTR6, DDB1, PDCL2, MAP3K1, LHFPL1, LRP10, NDUFA8, ADSL, TMEM38B, BLTP3B, POLR3B, UTP20, MTO1, F10, SCYL1, SRRD, SCGB3A2, ATP2B1, GYPE,
GRM8, ATG5, NAA15, TCEA2, XTBD1, RELA, NKX2-5, PIN1P1, LOC100506016, MRPL16, CIDEC, CRADD, RDH11, MYOD1, RYR1, CAHM, SCO2, SCARA5, CLDN5, ERCC6L2-AS1, PDXP, WDR74, CRIPT, ZNF75A, NEU1,
SCN4B, MIEF1, CYC1, CACNA1S, SLC25A17, NDUFA6, CD69, PCMT1, RBMY3AP, RMND1, NDUFC1, COPS3, PSMB1, NCAPH2, MPIG6B, POU2F2, MED31, FAM181B, FAHD1, WASHC4, RBM23, CFTR, TFB1M, UBE3D, CEP43,
CDR2, ADAMTS16, RPS19BP1, GRM5, NETO1, SUGT1, FAM216A, LOC100130452, BMP2K, DSPP, CLP1, WFDC2, LOC152225, LTV1, ZNRD2, RWDD1, SAMM50, COX7A2, NOAZFP, AMD1, HSCB, LAMB4, ADISSP, MTFR1, PMM1,
ALG10B, MEX3C, SNX3, CCNC, CCDC63, PHF23, AMER2, LOC286178, LOC100506172, EIF3G, IFT38, LYPD4, GAP43, ZAP70, ACO2, ZNF548, TBX1, PCGEM1, SAA3P, ATP8B5P, CDC40, SPATA31F1, ESD, ZNF568, CATSPERE,
DUOX2, SLCO4C1, BRD7P3, POLD2, CDH15, DGLUCY, ISCA1, PSME4, LOC100505985, PDSS2, APOL1, MRPL18, ADCY10, ALDOB, GPR137, RANGAP1, AQP5, NEDD1, SERPINA3, KRR1, DYDC1, SMAD4, TOMM22, TTLL12, UCN2,
NKAIN1, CIMAP1C, CRYGB, ZNF71, TYW3, UGT2B15, MOGAT3, RIDA, WASHC3, PRDX5, KIF25, PYHIN1, POLR3G, PLPBP, ITGB1BP1, NDUFB9, AFG1L, ADGRG3, CHST10, IGHV3-73, CAPN12, CSNK2A1, ASB3, FKBP5, SERPINB2,
LOC100507642, POLR2F, LYRM2, GID4, CHST13, VTA1, NFU1, DPH3, ZAR1, GEMIN7, HTRA2, DOC2A, NARS1, GAPDHS, NME4, WDR12, NDUFS1, SNRPF, MOCS2, ZNF268, LMF2, MYADM, GINM1, ENKD1, SPTBN5,
ZNF304, AP1B1, DNAH11, ATP6V1H, BNIP1, CACNA1G, GUCD1, DESI1, CCDC181, MTHFD1L, TBX21, EHBP1, FGA, SOX12, ORC3, ATP6V0B, CD19, ZNF264, A1BG-AS1, RYR3, TESMIN, POLR1E, IMMP2L, TXNL1, RUVBL2,
UQCC6, POSTN, CHAC2, KLK15, SLC5A2, ELP5, ARL1, TRPT1, CAMK2A, MRPS15, C8G, CGREF1, NOPCHAP1, MED19, IRX1, PCDHGC3, HELQ, ADGB, LDHD, NLGN4Y, APOA1, TIMM44, PALS2, PTDSS1, HAGHL,
SMYD2, JOSD1, PINX1, DPF2, MRPL50, TSPAN16, HTR1A, DRD5, ACP1, CCDC134, DKK4, SLC27A6, ROBO2, TYW2, ZFP91, LDLRAD4, ZNF655, CRIP3, MTRES1, EFCAB5, STIP1, LINC00458, TAF9, CELA2A, ASPG,
MRPL52, ABCC11, TRPV4, LIPJ, TRAK2, PCP4L1, RTN4IP1, PEX3, NTNG2, TRAV23DV6
